# serotonin metabolic process

Organism: Danio rerio
Source: ZFIN single-gene phenotypes, by affected structure or process
Aspect: biological process

The chemical reactions and pathways involving serotonin (5-hydroxytryptamine), a monoamine neurotransmitter occurring in the peripheral and central nervous systems, also having hormonal properties.

Genes whose perturbation gives this phenotype (1):
- th2 (tyrosine hydroxylase 2): (disrupted) pku2Et + MO2-th2 + MO4-tp53 ZDB-PUB-130709-39

Identifier: GO:0042428
Synonyms: serotonin metabolism
Parent terms: is a phenol-containing compound metabolic process; is a indole-containing compound metabolic process
